# upper extremity joint dislocation

Organism: Homo sapiens
Source: Harmonizome dataset HPO Gene-Disease Associations
Set type: phenotype
Association: gene-phenotype associations by mapping disease genes to disease phenotypes
Measurement: association by data aggregation

Displacement or malalignment of one or more joints in the upper extremity (arm). (Human Phenotype Ontology, HP_0030310)

Genes (57):
- IFITM5 (interferon induced transmembrane protein 5)
- ORC4 (origin recognition complex subunit 4)
- HDAC8 (histone deacetylase 8)
- SOX11 (SRY-box transcription factor 11)
- ORC6 (origin recognition complex subunit 6)
- FBN1 (fibrillin 1)
- ASXL1 (ASXL transcriptional regulator 1)
- CDT1 (chromatin licensing and DNA replication factor 1)
- SKI (SKI proto-oncogene)
- HSPG2 (heparan sulfate proteoglycan 2)
- TBX15 (T-box transcription factor 15)
- ERCC1 (ERCC excision repair 1, endonuclease non-catalytic subunit)
- TNXB (tenascin XB)
- B3GAT3 (beta-1,3-glucuronyltransferase 3)
- ORC1 (origin recognition complex subunit 1)
- CREBBP (CREB binding lysine acetyltransferase)
- SHOX (SHOX homeobox)
- DYM (dymeclin)
- SLC26A2 (solute carrier family 26 member 2)
- CHST3 (carbohydrate sulfotransferase 3)
- FLNB (filamin B)
- SMC1A (structural maintenance of chromosomes 1A)
- ATP7A (ATPase copper transporting alpha)
- ROR2 (ROR family WNT receptor 2)
- NOG (noggin)
- WNT5A (Wnt family member 5A)
- SMARCB1 (SWI/SNF related BAF chromatin remodeling complex subunit B1)
- NIPBL (NIPBL cohesin loading factor)
- FGFR3 (fibroblast growth factor receptor 3)
- CHRNG (cholinergic receptor nicotinic gamma subunit)
- ATR (ATR checkpoint kinase)
- SMARCE1 (SWI/SNF related BAF chromatin remodeling complex subunit E1)
- CANT1 (calcium activated nucleotidase 1)
- COL27A1 (collagen type XXVII alpha 1 chain)
- GDF5 (growth differentiation factor 5)
- PRKAR1A (protein kinase cAMP-dependent type I regulatory subunit alpha)
- GSC (goosecoid homeobox)
- RNU4ATAC (RNA, U4atac small nuclear)
- B3GALT6 (beta-1,3-galactosyltransferase 6)
- SMARCA4 (SWI/SNF related BAF chromatin remodeling complex subunit ATPase 4)
- NOTCH2 (notch receptor 2)
- LRP4 (LDL receptor related protein 4)
- PITX1 (paired like homeodomain 1)
- GPC6 (glypican 6)
- SMC3 (structural maintenance of chromosomes 3)
- XYLT1 (xylosyltransferase 1)
- KIF22 (kinesin family member 22)
- ARID1B (AT-rich interaction domain 1B)
- GLI3 (GLI family zinc finger 3)
- EXT2 (exostosin glycosyltransferase 2)
- RAD21 (RAD21 cohesin complex component)
- SCARF2 (scavenger receptor class F member 2)
- EXT1 (exostosin glycosyltransferase 1)
- ARID1A (AT-rich interaction domain 1A)
- FLNA (filamin A)
- CD96 (CD96 molecule)
- CDC6 (cell division cycle 6)

Link: http://compbio.charite.de/hpoweb/showterm?id=HP:0030310
